# negative regulation of apoptotic process involved in morphogenesis (GO:1902338)

Organism: Mus musculus
Source: miEAA, GO Annotations indirect mature

microRNAs (10):
mmu-miR-3069-3p mmu-miR-370-3p mmu-miR-3095-3p mmu-miR-181a-5p mmu-miR-1199-5p mmu-miR-21a-5p mmu-miR-9-5p mmu-miR-378a-3p mmu-let-7b-5p mmu-miR-340-5p
